Organism: Arabidopsis thaliana
Source: Gene Ontology annotations
Aspect: biological process
Evidence codes: IGI genetic interaction

Genes annotated directly (2):
- AT5G26740 (organic solute transporter ostalpha protein (DUF300)): involved in, IGI with AT1G09330, AT3G05940, AT5G26740 PMID:39405432
- AT3G05940 (organic solute transporter ostalpha protein (DUF300)): involved in, IGI with AT1G09330, AT3G05940, AT5G26740 PMID:39405432

GO term: positive regulation of protein secretion
Any process that activates or increases the frequency, rate or extent of the controlled release of a protein from a cell.
Identifier: GO:0050714
Synonyms: up regulation of protein secretion; up-regulation of protein secretion; upregulation of protein secretion
Parent terms: is a regulation of protein secretion; is a positive regulation of protein transport; is a positive regulation of secretion by cell
Regulates: positively regulates protein secretion
